Disease: Wernicke encephalopathy
Species: Rattus norvegicus
Database: Alliance of Genome Resources disease annotations
Description: A brain disease that is characterized by the presence of neurological symptoms of ophthalmoplegia, ataxia, and confusion caused by biochemical lesions of the central nervous system after exhaustion of B-vitamin reserves, in particular thiamine (vitamin B1).
Identifier: DOID:2384
Synonyms: Cerebral Beriberi; Encephalopathy, Wernickes; Gayet Wernicke Encephalopathy; Wernicke's Disease; Wernicke's Encephalopathy; Wernicke's Superior Hemorrhagic Polioencephalitis
Parent terms: is a thiamine deficiency disease; is a Alcohol-Related Disorders; is a Metabolic Brain Diseases
Evidence codes: IEP expression pattern; IMP mutant phenotype

Associated genes (2):
- Ptgs2 (prostaglandin-endoperoxide synthase 2): implicated, IMP PMID:18481165
- Fos (Fos proto-oncogene, AP-1 transcription factor subunit): marker, IEP PMID:8229066
